Organism: Homo sapiens
Source: ChEA3, Enrichr query co-occurrence library
Content: the 300 genes that most often appear with the factor in gene lists submitted for enrichment analysis

Co-occurring genes (298):
NCOA3, PBX1, TCF7L2, LRIG1, NFAT5, NFIA, FOXO3, LCOR, HHAT, PXDN, IGF1R, NFIB, PDPK1, CREB1, TNRC6B, JUN, EGR1, CHD6, TRAF3, ARID1A, ZFHX3, TEAD1, SP1, NR3C1, ARID5B,
PIK3R1, HNRNPU, FOXP1, JARID2, AURKB, CTDSP2, FOS, KMT2A, CDK6, SMAD3, BHLHE40, HOOK2, MYC, CHD7, NCOA2, PRRC2C, LPP, RUNX1, FOXO1, JMJD1C, RORA, RREB1, WNK1, EP300, ENAH,
POLR1B, SP3, CHD2, CHD9, HIF1A, MBNL1, KMT2C, HOOK1, DDR2, NCOR2, CREBBP, RBPJ, HIPK2, ZBTB20, GSK3B, PKN1, TBL1XR1, NAV2, TCF12, INO80D, CELF2, SRCAP, PIGU, SPEN, HIVEP2,
POLR1G, CUX1, MEF2C, BMPR2, MEF2A, ZMIZ1, ZFP36L1, TRPS1, BACH2, MTF2, BPTF, CENPF, STAT1, ATXN1, EFNA2, CCND1, NOTCH1, ELK4, DPYSL2, NF1, MELTF, CCND2, ZMYND8, ARID1B, MDM4,
SMARCA2, KLF7, NFKB1, MED13L, NSD1, ZNF292, MKI67, CBX5, ARID2, DST, BCL2L11, NUFIP2, MEIS2, AFF1, TAOK1, STAT3, ZEB2, MYB, PHIP, KIF1B, KAT6B, NAV1, MAP4K4, HMGA1, KLF12,
BTG2, NUCKS1, NCOA1, AKAP13, NIPBL, CELSR1, TRIM33, RERE, FLNB, AHNAK, MAP1B, MGAM, BAZ2B, GNPDA1, WASF2, FZD9, NCOR1, KLF6, SOX4, ETS1, FOXN3, TMPO, NFIC, DICER1, TET2,
ATF7IP, UTRN, GSE1, ADNP, RFX7, SOX5, TXNIP, TCF7L1, RALGPS2, AFF4, MEF2D, MAP3K1, CLOCK, PDE4D, BBX, SOS1, BRCA1, RABGAP1L, UBN2, CHEK2, SIN3A, SPTBN1, MACF1, PRKCA, PRKCSH,
MSI2, RB1, ZEB1, PARP1, EPRS1, SATB1, QSER1, BAZ2A, EZH2, ZFP36L2, ABLIM1, FRYL, REV3L, EGFR, NEDD4L, IRS2, ANK3, LAMC1, SMARCC1, NRIP1, ABL2, ATF3, ZNF462, ETV6, DLEC1,
SGK1, GATAD2B, HOOK3, ARID4B, BCL2, NR4A2, RUNX1T1, KLF4, MED13, SOX6, CPEB4, HSP90AA1, HDAC4, FOXK1, JUNB, CTNNB1, BCL11A, YY1, BRWD1, PTP4A3, DYRK1A, MYO10, TOP1, AGO2, LMNB1,
LBR, ABCA1, FNDC3B, CBL, ITGA6, AUTS2, RFX3, PTPN14, INSL6, SOX11, ATP1B1, CEP350, HELZ, BCL6, NFATC2, FOXJ3, TNRC6A, YWHAZ, ASAP1, FEM1C, VIM, TUT4, KLF13, SMARCA4, PITRM1,
NOTCH2, MYCBP2, COLEC11, SFPQ, ITPR2, CDKN1A, SYNE2, PRNP, SOX9, PLXNA2, HIVEP1, CXCR4, PLPP3, SERBP1, ATM, RXRA, CFLAR, MRTFA, ASH1L, IL6ST, UBR4, CDC42BPA, IRF2BP2, EBF1, SLC38A2,
CHD1, PTMA, SLC39A10, AHCTF1, TSC22D2, FYN, MDM2, SMAD4, ZNF148, CEBPB, RPRD2, ATP2B4, TRIO, ITM2C, AGAP1, TNPO1, SERPINB8, PFKFB3, MLLT10, GTF2I, STMN1, AHR, MXI1

Transcription factor: POU2F1 (POU class 2 homeobox 1)
